# riboflavin transport

Organism: Xenopus laevis
Source: Gene Ontology annotations
Aspect: biological process
Evidence codes: IEA electronic annotation

The directed movement of riboflavin into, out of or within a cell, or between cells, by means of some agent such as a transporter or pore. Riboflavin (vitamin B2) is a water-soluble B-complex vitamin, converted in the cell to FMN and FAD, cofactors required for the function of flavoproteins.

Genes annotated directly (2):
- scrt2.L (scratch family transcriptional repressor 2 L homeolog): acts upstream of or within, IEA
- slc52a1.L (solute carrier family 52 (riboflavin transporter), member 1 L homeolog): acts upstream of or within, IEA

Identifier: GO:0032218
Parent terms: is a vitamin transport; is a nitrogen compound transport
